Short chain acyl-CoA dehydrogenase deficiency
Homo sapiens, Orphanet rare diseases and associated genes

Short-chain acyl-CoA dehydrogenase (SCAD) deficiency is a very rare inborn error of mitochondrial fatty acid oxidation characterized by variable manifestations ranging from asymptomatic individuals (in most cases) to those with failure to thrive, hypotonia, seizures, developmental delay and progressive myopathy.

Identifier: ORPHA:26792
Parent terms: is a Acyl-CoA dehydrogenase deficiency; is a Muscular lipidosis

Associated genes (1):
- ACADS (acyl-CoA dehydrogenase short chain): disease-causing germline mutation(s), PMID:21938826
